microRNA set: LARP4B
Species: Homo sapiens
Database: miEAA, miRTarBase mature

microRNAs (24):
hsa-let-7d-5p hsa-miR-103a-3p hsa-miR-106a-3p hsa-miR-122b-3p hsa-miR-191-3p hsa-miR-21-3p hsa-miR-218-5p hsa-miR-30a-5p hsa-miR-3622b-5p hsa-miR-3941 hsa-miR-4504 hsa-miR-4642 hsa-miR-4715-5p hsa-miR-4768-5p hsa-miR-4789-3p hsa-miR-542-3p hsa-miR-603 hsa-miR-642a-3p hsa-miR-642b-3p hsa-miR-6776-3p hsa-miR-6822-3p hsa-miR-6833-3p hsa-miR-6873-3p hsa-miR-8485
